Organism: Homo sapiens
Source: Gene Ontology annotations
Aspect: cellular component
Evidence codes: IBA biological aspect of ancestor; IDA direct assay; IPI physical interaction

Genes annotated directly (2):
- FARSA (phenylalanyl-tRNA synthetase subunit alpha): part of, IDA PMID:20223217; IPI PMID:20223217; IBA
- FARSB (phenylalanyl-tRNA synthetase subunit beta): part of, IDA PMID:20223217; IPI PMID:20223217; IBA

GO term: phenylalanine-tRNA ligase complex
An enzyme complex that catalyzes the ligation of phenylalanine to tRNA(Phe), forming L-phenylalanyl-tRNA(Phe).
Identifier: GO:0009328
Parent terms: is a catalytic complex; part of cytoplasm
